RETREG3
Homo sapiens, miEAA, miRTarBase mature

microRNAs (27):
hsa-miR-548g-3p, hsa-miR-30c-5p, hsa-miR-3187-5p, hsa-miR-31-5p, hsa-miR-5189-5p, hsa-miR-1285-3p, hsa-miR-6815-5p, hsa-miR-612, hsa-miR-6512-3p, hsa-miR-4696, hsa-miR-210-5p, hsa-miR-6802-5p, hsa-miR-874-5p, hsa-miR-548ax, hsa-miR-30b-5p, hsa-miR-8074, hsa-miR-6860, hsa-miR-196a-3p, hsa-miR-661, hsa-miR-6720-5p, hsa-miR-548ao-5p, hsa-miR-939-3p, hsa-miR-6507-5p, hsa-miR-766-3p, hsa-miR-98-5p,
hsa-miR-6865-5p, hsa-miR-4738-3p
